Organism: Homo sapiens
Source: ChEA3, GTEx co-expression library
Content: the 300 genes whose expression follows the factor's most closely across GTEx samples

Co-expressed genes (300):
WDCP, DPH3, GIN1, ZSCAN21, RIOK2, LLPH, SLC7A6OS, ZCCHC10, KBTBD4, COA7, CENPBD1P, MEMO1, TYW2, TMEM186, UFSP1, MTERF3, MED20, ZBTB6, ZNF79, ATF1, INTS12, RPAP3, BRF2, ZC3HC1, YTHDF3,
PEX12, GTF2E1, ASNSD1, FERRY3, PRPF18, LSM1, TIPRL, MRPL36, HMGN3-AS1, GON7, METTL18, MYNN, MRPS18C, CHCHD4, GPN3, PPID, MRPS17, ZNF879, PARS2, MTFMT, GTPBP8, ZSCAN20, CDC5L, BCDIN3D, QNG1,
GEMIN6, TIGAR, APOOL, ZC3H10, RBM18, METTL2A, ZNF485, NMNAT1, PCGF6, RPF2, MAD2L1BP, CRNKL1, TTI2, MRPL44, TNPO3, TRMT1L, ERCC4, ARL14EP, KPNA3, LSM12, CUL2, PTCD2, ALKBH1, ZKSCAN5, KLHL27,
EEF1AKMT1, THTPA, TEFM, KPNA4, SMG8, MALSU1, CPSF2, MED7, ABRAXAS2, TRMT61B, CDC26, FASTKD5, LYSMD3, RNASEH1, GTF2H2C, MTRF1L, MCPH1, PUDP, TTF1, TRMT10A, ZNF322, SMG1P6, C18orf21, SENP8, TRMT10C,
MRPS31, RBM34, C7orf25, C1D, EMC6, C5orf22, ALKBH8, IPO7, MRPL46, PDCD2L, DNAAF10, UTP23, DCPH1, VPS37A, ZNF674, ERGIC2, MTERF1, NME6, MAP10, LIPT1, RPF1, TRIM32, LACTB, PET117, PLAA,
ZNF518B, WDR89, ZBTB38, PURA, ZNF501, WBP4, EIF2S1, TTC33, TIGD7, CCDC127, NARS2, MRPL58, ERCC6L2-AS1, ICE1, DNAAF2, ZNF619, BCCIP, PAIP1, FASTKD3, SDAD1P1, RDH14, PUS3, LRIF1, RRP15, SRFBP1,
MMADHC, NHEJ1, CWC27, GNPAT, MRM2, MED1, NAA30, NDUFAF1, ANAPC10, SATL1, PGBD4, ADSL, UBXN2A, EMC8, KPNA1, ZNF480, NDUFAF2, ZNF805, NUBP1, POLR1G, UBIAD1, SHQ1, LCMT2, PITPNA-AS1, ZDHHC4,
VPS26C, POP4, GYG1, CEBPZ, NUFIP1, DPH5, EIF4E2, RP9, ZCCHC4, LENG1, METTL15, MRPL1, AIMP2, NOL7, KLHL8, DCUN1D5, HCCS, E2F6, UTP11, MFAP1, SNRPB2, TWNK, UBE2D1, UBE3C, ZNF778,
HGH1, PHF5A, PTCD1, SPRTN, OGFOD1, RAMAC, ZNF790, CNOT4, ABCF2, CGRRF1, PIGBOS1, MTNAP1, VTA1, TSR1, TFB2M, MNAT1, TXNDC9, ZNF41, MAIP1, GEMIN2, CNOT7, CAPZA2, BECN1, TMEM185B, CHAC2,
CCDC43, YARS2, MED18, MOCS3, LYSET, LSM10, CBLL1, ZNG1B, GNL3L, ZNF557, RPUSD2, COPS5, EIF2S2, EEF2KMT, RNF34, IGF2R, TIMM23B, KTI12, HEXIM2, TMLHE, TRIAP1, FXN, SRRD, CHAMP1, CDV3,
PRMT5, POPDC1, HAT1, USP38, ZNF84, ZNF565, NAA15, ZCCHC9, ZNF35, RWDD2B, CCDC59, PSMC1, COPS3, MRPL19, MRPS22, CDC73, ZNF143, CHCHD3, ZSWIM1, TIMM22, MED14OS, MKLN1-AS, GBE1, UBE3A, ETFBKMT,
MED31, KIAA1143, TRMT6, ERCC8, PRIMPOL, TMEM11, FASTKD2, PYROXD1, FAM114A2, TICAM2, ELP3, HAPSTR1, NSMCE2, FAM185A, USP10, SMIM26, CHCHD1, PDCL3, MINK1, VCPIP1, TRAPPC2B, BLOC1S4, C8orf76, GTPBP10, RNF20

Transcription factor: THAP1 (THAP domain containing 1)
